cilium movement involved in cell motility
Homo sapiens, miEAA, miRPathDB GO Biological process mature

microRNAs (1):
- hsa-miR-221-3p
